rno-miR-338
Rattus norvegicus, miRecords validated targets

Validated targets (6):
- Cox4i2 (cytochrome c oxidase subunit 4i2): PMID 19020050
- Neurod1 (neuronal differentiation 1): PMID 18258830
- Pla2g4b (phospholipase A2 group IVB): PMID 18991333
- Tagln (transgelin): PMID 18258830
- Tpm1 (tropomyosin 1): PMID 18258830
- Vim (vimentin): PMID 18258830
